TG(22:0/16:1(9Z)/20:3n6)
Homo sapiens, Harmonizome dataset HMDB Metabolites of Enzymes

Link: http://www.hmdb.ca/metabolites/HMDB46469
Set type: metabolite
Association: protein-metabolite associations by manual literature curation
Measurement: association by literature curation

Genes (34):
- APOA1 (apolipoprotein A1)
- APOA4 (apolipoprotein A4)
- APOA5 (apolipoprotein A5)
- APOB (apolipoprotein B)
- APOC3 (apolipoprotein C3)
- APOE (apolipoprotein E)
- CD36 (CD36 molecule (CD36 blood group))
- CEL (carboxyl ester lipase)
- CES1 (carboxylesterase 1)
- CETP (cholesteryl ester transfer protein)
- CPT1A (carnitine palmitoyltransferase 1A)
- CPT1B (carnitine palmitoyltransferase 1B)
- CPT2 (carnitine palmitoyltransferase 2)
- DGAT1 (diacylglycerol O-acyltransferase 1)
- DGAT2 (diacylglycerol O-acyltransferase 2)
- LIPA (lipase A, lysosomal acid type)
- LIPC (lipase C, hepatic type)
- LIPE (lipase E, hormone sensitive type)
- LIPF (lipase F, gastric type)
- LIPG (lipase G, endothelial type)
- LPL (lipoprotein lipase)
- MGLL (monoglyceride lipase)
- MOGAT1 (monoacylglycerol O-acyltransferase 1)
- MOGAT2 (monoacylglycerol O-acyltransferase 2)
- MOGAT3 (monoacylglycerol O-acyltransferase 3)
- MTTP (microsomal triglyceride transfer protein)
- P4HB (prolyl 4-hydroxylase subunit beta)
- PLB1 (phospholipase B1)
- PNLIP (pancreatic lipase)
- PNLIPRP1 (pancreatic lipase related protein 1)
- PNLIPRP2 (pancreatic lipase related protein 2 (gene/pseudogene))
- PNPLA3 (patatin like domain 3, 1-acylglycerol-3-phosphate O-acyltransferase)
- PNPLA4 (patatin like domain 4, phospholipase and triacylglycerol lipase)
- SLC27A1 (solute carrier family 27 member 1)
